GNS
Homo sapiens, Harmonizome dataset Pathway Commons Protein-Protein Interactions

glucosamine (N-acetyl)-6-sulfatase. The product of this gene is a lysosomal enzyme found in all cells. It is involved in the catabolism of heparin, heparan sulphate, and keratan sulphate. Deficiency of this enzyme results in the accumulation of undegraded substrate and the lysosomal storage disorder mucopolysaccharidosis type IIID (Sanfilippo D syndrome). Mucopolysaccharidosis type IIID is the least common of the four subtypes of Sanfilippo syndrome. [provided by RefSeq, Jul 2008] (NCBI Entrez Gene Database, 2799)

Link: http://www.ncbi.nlm.nih.gov/gene/2799
Set type: interacting protein
Association: protein-protein associations from low-throughput or high-throughput protein-protein interaction data
Measurement: association by data aggregation

Genes (134):
- A2M (alpha-2-macroglobulin)
- ABL1 (ABL proto-oncogene 1, non-receptor tyrosine kinase)
- ACP2 (acid phosphatase 2, lysosomal)
- ADGRE5 (adhesion G protein-coupled receptor E5)
- ADNP (activity dependent neuroprotector homeobox)
- APMAP (adipocyte plasma membrane associated protein)
- ASAH1 (N-acylsphingosine amidohydrolase 1)
- ATP1B3 (ATPase Na+/K+ transporting subunit beta 3)
- ATP6AP1 (ATPase H+ transporting accessory protein 1)
- BCCIP (BRCA2 and CDKN1A interacting protein)
- BSG (basigin (Ok blood group))
- BTD (biotinidase)
- BTN2A1 (butyrophilin subfamily 2 member A1)
- C11orf58 (chromosome 11 open reading frame 58)
- CAPN1 (calpain 1)
- CASP7 (caspase 7)
- CD109 (CD109 molecule)
- CD276 (CD276 molecule)
- CD36 (CD36 molecule (CD36 blood group))
- CD44 (CD44 molecule (IN blood group))
- CLN5 (CLN5 lysosomal BMP synthase)
- CLPTM1 (CLPTM1 regulator of GABA type A receptor forward trafficking)
- CLTA (clathrin light chain A)
- CLTC (clathrin heavy chain)
- CLU (clusterin)
- CNDP2 (carnosine dipeptidase 2)
- COL5A1 (collagen type V alpha 1 chain)
- COLGALT1 (collagen beta(1-O)galactosyltransferase 1)
- CRTAP (cartilage associated protein)
- CTSD (cathepsin D)
- DNAJC6 (DnaJ heat shock protein family (Hsp40) member C6)
- DNASE2 (deoxyribonuclease 2, lysosomal)
- DPP7 (dipeptidyl peptidase 7)
- DSG1 (desmoglein 1)
- ECE1 (endothelin converting enzyme 1)
- EIF5A (eukaryotic translation initiation factor 5A)
- EMC1 (ER membrane protein complex subunit 1)
- ERO1A (endoplasmic reticulum oxidoreductase 1 alpha)
- EYS (EGF-like photoreceptor maintenance factor)
- FBN1 (fibrillin 1)
- FBXO6 (F-box protein 6)
- FKBP10 (FKBP prolyl isomerase 10)
- FKBP9 (FKBP prolyl isomerase 9)
- FOLR1 (folate receptor alpha)
- FYN (FYN proto-oncogene, Src family tyrosine kinase)
- G6PD (glucose-6-phosphate dehydrogenase)
- GAA (alpha glucosidase)
- GBA1 (glucosylceramidase beta 1)
- GBP2 (guanylate binding protein 2)
- GDA (guanine deaminase)
- GLA (galactosidase alpha)
- GLMP (glycosylated lysosomal membrane protein)
- GLS (glutaminase)
- GRB2 (growth factor receptor bound protein 2)
- GUSB (glucuronidase beta)
- HEXA (hexosaminidase subunit alpha)
- HNF4A (hepatocyte nuclear factor 4 alpha)
- HSPA13 (heat shock protein family A (Hsp70) member 13)
- HSPA8 (heat shock protein family A (Hsp70) member 8)
- HYOU1 (hypoxia up-regulated 1)
- IGF2R (insulin like growth factor 2 receptor)
- ITGA3 (integrin subunit alpha 3)
- ITGA5 (integrin subunit alpha 5)
- ITGAV (integrin subunit alpha V)
- ITGB1 (integrin subunit beta 1)
- KYNU (kynureninase)
- L1CAM (L1 cell adhesion molecule)
- LAMA5 (laminin subunit alpha 5)
- LAMC1 (laminin subunit gamma 1)
- LAMP1 (lysosome associated membrane protein 1)
- LAMP2 (lysosome associated membrane protein 2)
- LDHAL6B (lactate dehydrogenase A like 6B)
- LGALS3BP (galectin 3 binding protein)
- LNPEP (leucyl and cystinyl aminopeptidase)
- M6PR (mannose-6-phosphate receptor, cation dependent)
- MAN2B1 (mannosidase alpha class 2B member 1)
- MARCKS (myristoylated alanine rich protein kinase C substrate)
- MAX (MYC associated transcriptional regulator X)
- MVD (mevalonate diphosphate decarboxylase)
- MYC (MYC proto-oncogene, bHLH transcription factor)
- NCEH1 (neutral cholesterol ester hydrolase 1)
- NCK1 (NCK adaptor protein 1)
- NCSTN (nicastrin)
- NOMO1 (NODAL modulator 1)
- NPC1 (NPC intracellular cholesterol transporter 1)
- NRF1 (nuclear respiratory factor 1)
- NUP210 (nucleoporin 210)
- P3H1 (prolyl 3-hydroxylase 1)
- P4HA1 (prolyl 4-hydroxylase subunit alpha 1)
- P4HTM (prolyl 4-hydroxylase, transmembrane)
- PCYOX1 (prenylcysteine oxidase 1)
- PEPD (peptidase D)
- PIGR (polymeric immunoglobulin receptor)
- PIGS (phosphatidylinositol glycan anchor biosynthesis class S)
- PIGT (phosphatidylinositol glycan anchor biosynthesis class T)
- PLA2G15 (phospholipase A2 group XV)
- PLOD1 (procollagen-lysine,2-oxoglutarate 5-dioxygenase 1)
- PLOD2 (procollagen-lysine,2-oxoglutarate 5-dioxygenase 2)
- PLOD3 (procollagen-lysine,2-oxoglutarate 5-dioxygenase 3)
- PLXNB2 (plexin B2)
- PODXL2 (podocalyxin like 2)
- POFUT4 (protein O-fucosyltransferase 4)
- PPT1 (palmitoyl-protein thioesterase 1)
- PSAP (prosaposin)
- RPS6KA1 (ribosomal protein S6 kinase A1)
- SCARB1 (scavenger receptor class B member 1)
- SCARB2 (scavenger receptor class B member 2)
- SCLY (selenocysteine lyase)
- SEL1L (SEL1L adaptor subunit of SYVN1 ubiquitin ligase)
- SERPINA1 (serpin family A member 1)
- SETD3 (SET domain containing 3, actin N3(tau)-histidine methyltransferase)
- SGSH (N-sulfoglucosamine sulfohydrolase)
- SIAE (sialic acid acetylesterase)
- SLC3A2 (solute carrier family 3 member 2)
- SRC (SRC proto-oncogene, non-receptor tyrosine kinase)
- SSR1 (signal sequence receptor subunit 1)
- STOM (stomatin)
- STT3A (STT3 oligosaccharyltransferase complex catalytic subunit A)
- STT3B (STT3 oligosaccharyltransferase complex catalytic subunit B)
- SUMF1 (sulfatase modifying factor 1)
- SUN2 (Sad1 and UNC84 domain containing 2)
- TAF1 (TATA-box binding protein associated factor 1)
- TFRC (transferrin receptor)
- TMX3 (thioredoxin related transmembrane protein 3)
- TPBG (trophoblast glycoprotein)
- TPP1 (tripeptidyl peptidase 1)
- TREML2 (triggering receptor expressed on myeloid cells like 2)
- TSPEAR (thrombospondin type laminin G domain and EAR repeats)
- TUBB (tubulin beta class I)
- TUBB4A (tubulin beta 4A class IVa)
- TXNDC15 (thioredoxin domain containing 15)
- UBC (ubiquitin C)
- UBFD1 (ubiquitin family domain containing 1)
- VPS37C (VPS37C subunit of ESCRT-I)
